GO term: DNA nucleotidylexotransferase activity
Species: Sus scrofa
Database: Gene Ontology annotations
Description: Catalysis of the reaction: deoxynucleoside triphosphate + DNA(n) = diphosphate + DNA(n+1); template-independent extension of the 3'-end of a DNA strand by one nucleotide at a time.
Identifier: GO:0003912
Parent terms: is a DNA polymerase activity
Aspect: molecular function
Evidence codes: IBA biological aspect of ancestor; IEA electronic annotation

Genes annotated directly (1):
- DNTT (DNA nucleotidylexotransferase): enables, IEA; IBA
